# positive regulation of pinocytosis

Organism: Macaca mulatta
Source: Gene Ontology annotations
Aspect: biological process
Evidence codes: IEA electronic annotation

Any process that activates, maintains or increases the rate of pinocytosis. Pinocytosis is the process in which cells take in liquid material from their external environment; literally 'cell drinking'. Liquid is enclosed in vesicles, formed by invagination of the plasma membrane. These vesicles then move into the cell and pass their contents to endosomes.

Genes annotated directly: involved in, IEA (5):
- ANKFY1 (ankyrin repeat and FYVE domain containing 1)
- CDC42 (cell division cycle 42)
- PPT1 (palmitoyl-protein thioesterase 1)
- AXL (AXL receptor tyrosine kinase)
- CLN3 (CLN3 lysosomal/endosomal transmembrane protein, battenin)

Further genes annotated to more specific terms (2):
APPL1 APPL2

Identifier: GO:0048549
Synonyms: up regulation of pinocytosis; up-regulation of pinocytosis; upregulation of pinocytosis
Parent terms: is a positive regulation of endocytosis; is a regulation of pinocytosis
Regulates: positively regulates pinocytosis
Child terms with annotated genes: positive regulation of macropinocytosis (2)
